Baller-Gerold syndrome
Homo sapiens, Rat Genome Database disease ontology annotations

A synostosis characterized by coronal craniosynostosis, short stature, and aplasia or hypoplasia of the radial bone.

Identifier: DOID:0050654
Synonyms: BGS; craniosynostosis-radial aplasia syndrome; craniosynostosis with radial defects
Parent terms: is a syndrome; is a craniosynostosis
Evidence codes: EXP inferred from experiment; IAGP association of genotype and phenotype; ISS sequence or structural similarity

Genes annotated directly (2):
- RECQL4 (RecQ like helicase 4): EXP from CTD; IAGP from OMIM; IAGP from ClinVar PMID:10319867; 18 more
- LOC130001411: IAGP from ClinVar PMID:17576681
